Organism: Danio rerio
Source: FishEnrichr library GO Biological Process GeneRIF Predicted zscore
Set type: genes predicted for the term from their co-expression with genes already linked to it

Genes (101):
ahi1, akap12b, aldh1a2, amh, apela, asb11, aspm, asz1, atf6, aurka, bmp7a, brd2a, ccnd1, ccne1, cdc25b, cdh1, cdk2, cdkl1, cdt1, cenpw, cep72, cert1a, cetn4, cfap53, cftr,
cnot8, crb3a, ctcf, cyp11a1.2, daw1, ddx39ab, ddx4, dkc1, dnaaf4, drc4, dvl2, elavl1a, elavl2, elovl7b, esco2, ezh2, fbl, fbxo5, foxh1, foxi1, ftr82, galnt3, gmnn, gna13a, grhl3,
gsc, gsdf, has2, her5, ift54, ift56, irag2, irx7, kif17, lft1, mespaa, musk, mxtx2, mych, myod1, nanog, ncaph, nsmaf, nusap1, pgr, pip5k1aa, piwil2, plrg1, prok2, rac1a,
racgap1, ror2, ruvbl2, sall4, slc2a10, slc43a1a, snai1a, snu13b, sox19a, sox3, sp5l, spns2, sycp1, tbx16, tdgf1, tmprss4a, tor1, ttk, ubr3, uhrf1, vgll4l, vox, vrtn, wee1, wnt11,
znf385c

Gene set: germ-line stem cell division (GO:0042078)
